Phenotype: decreased hepatocyte number
Species: Mus musculus
Database: Mouse Genome Informatics, Mammalian Phenotype annotations of single-gene genotypes
Description: fewer than normal number of parenchymal liver cells
Identifier: MP:0000606
Synonyms: reduced hepatocyte cell number
Parent terms: is a abnormal hepatocyte morphology

Genes whose perturbation gives this phenotype (15):
- Cebpa (CCAAT/enhancer binding protein alpha): Cebpa<tm8.1Nerl>/Cebpa<tm8.1Nerl> PMID:18394553
- Akt1 (Akt serine/threonine kinase 1): Akt1<tm1Mbb>/Akt1<tm1Mbb> PMID:15713641
- Atf4 (activating transcription factor 4): Atf4<tm1Tow>/Atf4<tm1Tow> PMID:11806972
- Rb1cc1 (RB1-inducible coiled-coil 1): Rb1cc1<tm1.2Guan>/Rb1cc1<tm1.2Guan> PMID:17015619
- Iqgap2 (IQ motif containing GTPase activating protein 2): Iqgap2<tm1Vs>/Iqgap2<tm1Vs> PMID:18180285
- Rb1 (RB transcriptional corepressor 1): Rb1<tm1Brd>/Rb1<tm1Brd> PMID:1406932; Rb1<tm1Mlh>/Rb1<tm1Mlh> PMID:7925271; Rb1<tm2Mlh>/Rb1<tm2Mlh> PMID:7925271
- Ncoa6 (nuclear receptor coactivator 6): Ncoa6<tm1.1Jkr>/Ncoa6<tm1.1Jkr> PMID:12446700
- Lrp1 (low density lipoprotein receptor-related protein 1): Lrp1<tm3Ajmr>/Lrp1<tm3Ajmr> PMID:16382151
- Mdk (midkine): Mdk<tm1Tmu>/Mdk<tm1Tmu> PMID:15482347
- Map2k4 (mitogen-activated protein kinase kinase 4): Map2k4<tm1Lizon>/Map2k4<tm1Lizon> PMID:9618507
- Jarid2 (jumonji and AT-rich interaction domain containing 2): Jarid2<jumonji>/Jarid2<jumonji> PMID:12915229
- Pros1 (protein S (alpha)): Pros1<tm1.1Ansc>/Pros1<tm1.1Ansc> PMID:19567881
- Ada (adenosine deaminase): Ada<tm1Mw>/Ada<tm1Mw> PMID:7731963
- Scp2 (sterol carrier protein 2, liver): Scp2<tm1Kier>/Scp2<tm1Kier> PMID:17068117
- Birc6 (baculoviral IAP repeat-containing 6): Birc6<tm1Nai>/Birc6<tm1Nai> PMID:15300255
